renal absorption
Danio rerio, FishEnrichr library Phenotype GeneRIF Predicted zscore

Set type: genes predicted for the term from their co-expression with genes already linked to it

Genes (71):
appb, atp1a1a.2, cacna1aa, ccdc136b, cd36, cdo1, cdx1b, chd5, clcn2b, clcn2c, cldn15lb, clstn1, cntn1b, cobl, cplx2a, cyp26b1, cyp3a65, dmxl2, egr2b, en2a, eno2, erbb3b, fabp1b.1, fabp2, fabp7a,
fgfr2, foxi3a, gata3, gba2, gcm2, gja1b, glra1, hsd17b4, ihha, kif1b, klf9, lurap1, mbpa, mlc1, myo18aa, myo1b, myo5b, ndrg4, nherf1a, nog2, ntn1b, nxph1, osr2, p2rx4a, pgk1,
pllp, pvalb7, rdh1, rhbg, rtn4b, s100b, s1pr1, satb2, scn8aa, shox, slc17a7a, slc1a2b, slc2a2, slc3a2a, slc6a5, snap25a, sptan1, st3gal7, tm4sf4, tm4sf5, zbtb4
